Organism: Sus scrofa
Source: Gene Ontology annotations
Aspect: biological process
Evidence codes: IEA electronic annotation

Genes annotated directly (2):
- CD24: involved in, IEA
- PROM1 (prominin 1): involved in, IEA

Further genes annotated to more specific terms (1):
FOXJ1

GO term: glomerular parietal epithelial cell differentiation
The process in which a relatively unspecialized cell acquires specialized features of a glomerular parietal epithelial cell. Glomerular parietal epithelial cells are specialized epithelial cells that form tight junctions as a barrier to protein transport.
Identifier: GO:0072139
Parent terms: is a glomerular epithelial cell differentiation
Child terms with annotated genes: glomerular parietal epithelial cell development (1)
